Organism: Mus musculus
Source: PTMsigDB
Category: kinase substrate sites curated by PhosphoSitePlus

Substrates and sites (6):
- Aak1 (AP2 associated kinase 1): S635
- Panx2 (pannexin 2): S514
- Rab11fip5 (RAB11 family interacting protein 5 (class I)): S307
- Rab3ip (RAB3A interacting protein): S240
- Stk38 (serine/threonine kinase 38): S281
- Yap1 (yes-associated protein 1): S382; S112

Kinase: NDR1/Stk38
